Organism: Homo sapiens
Source: Harmonizome dataset DrugBank Drug Targets
Set type: drug
Association: protein-drug associations by manual literature curation
Measurement: association by literature curation

Genes (23):
SLC22A1, CYP3A7, CYP2C19, CYP1A2, CYP1B1, ABCB11, SLC22A3, SLC10A1, OPRK1, NR3C2, ABCB1, ESR1, CYP2A6, CYP2C9, CYP2C8, SLC22A2, CYP2D6, PGR, CYP1A1, CYP3A4, ABCC1, CYP3A5, CYP17A1

Gene set: Progesterone
A C21-steroid hormone in which a pregnane skeleton carries oxo substituents at positions 3 and 20 and is unsaturated at C(4)-C(5). As a hormone, it is involved in the female menstrual cycle, pregnancy and embryogenesis of humans and other species. (Chemical Entities of Biological Interest Ontology, CHEBI_17026)
Link: http://www.drugbank.ca/drugs/DB00396
